Bacillus subtilis subsp. natto BEST195: curated Gene Ontology annotations
Source: UniProt-GOA
Evidence codes: IDA direct assay; ISS sequence or structural similarity

extracellular region (cellular component, GO:0005576)
- comX (ComX pheromone): located in, ISS

plasma membrane (cellular component, GO:0005886)
- comQ (Tryptophan prenyltransferase ComQ): located in, ISS

tRNA decay (biological process, GO:0016078)
- wapA (tRNA(Glu)-specific nuclease WapA): involved in, IDA PMID:23572593

tRNA-specific ribonuclease activity (molecular function, GO:0004549)
- wapA: enables, IDA PMID:23572593
